Phenotype: chronological lifespan: decreased (ginsenoside Rg1)
Species: Saccharomyces cerevisiae S288C
Database: Saccharomyces Genome Database phenotype annotations
Parent terms: is a chronological lifespan: decreased

Genes whose perturbation gives this phenotype (1):
- SSE1 (adenyl-nucleotide exchange factor SSE1): null, classical genetics, null mutant shows no significant change in survival after ginsenoside Rg1 treatment in contrast to w PMID:41453500
